locomotory behavior (GO:0007626)
Homo sapiens, miEAA, GO Annotations indirect mature

microRNAs (361):
hsa-let-7a-2-3p, hsa-let-7a-5p, hsa-let-7b-5p, hsa-let-7c-5p, hsa-let-7d-5p, hsa-let-7e-5p, hsa-let-7f-5p, hsa-let-7g-3p, hsa-let-7g-5p, hsa-let-7i-5p, hsa-miR-1-3p, hsa-miR-101-3p, hsa-miR-103a-3p, hsa-miR-105-5p, hsa-miR-106a-3p, hsa-miR-106a-5p, hsa-miR-106b-3p, hsa-miR-106b-5p, hsa-miR-107, hsa-miR-10a-5p, hsa-miR-10b-5p, hsa-miR-122-5p, hsa-miR-1224-5p, hsa-miR-1229-5p, hsa-miR-1237-3p,
hsa-miR-1238-3p, hsa-miR-1248, hsa-miR-1250-3p, hsa-miR-1257, hsa-miR-1260b, hsa-miR-1264, hsa-miR-1276, hsa-miR-1277-5p, hsa-miR-128-3p, hsa-miR-1287-5p, hsa-miR-1291, hsa-miR-1301-5p, hsa-miR-130a-3p, hsa-miR-130a-5p, hsa-miR-130b-3p, hsa-miR-1343-3p, hsa-miR-141-3p, hsa-miR-141-5p, hsa-miR-142-5p, hsa-miR-144-3p, hsa-miR-148b-3p, hsa-miR-152-3p, hsa-miR-153-3p, hsa-miR-155-3p, hsa-miR-155-5p,
hsa-miR-15a-5p, hsa-miR-15b-5p, hsa-miR-16-5p, hsa-miR-17-3p, hsa-miR-17-5p, hsa-miR-181a-5p, hsa-miR-181b-5p, hsa-miR-181c-5p, hsa-miR-182-5p, hsa-miR-18a-5p, hsa-miR-190a-3p, hsa-miR-190b-5p, hsa-miR-193a-3p, hsa-miR-193b-3p, hsa-miR-195-5p, hsa-miR-196a-5p, hsa-miR-197-3p, hsa-miR-197-5p, hsa-miR-19a-3p, hsa-miR-19b-3p, hsa-miR-200a-3p, hsa-miR-200a-5p, hsa-miR-200c-3p, hsa-miR-200c-5p, hsa-miR-205-5p,
hsa-miR-206, hsa-miR-20a-3p, hsa-miR-20a-5p, hsa-miR-20b-5p, hsa-miR-21-3p, hsa-miR-21-5p, hsa-miR-214-3p, hsa-miR-216a-5p, hsa-miR-216b-3p, hsa-miR-217-5p, hsa-miR-218-1-3p, hsa-miR-218-2-3p, hsa-miR-22-3p, hsa-miR-221-3p, hsa-miR-222-3p, hsa-miR-223-5p, hsa-miR-224-3p, hsa-miR-23a-3p, hsa-miR-23b-3p, hsa-miR-25-3p, hsa-miR-26a-1-3p, hsa-miR-26a-2-3p, hsa-miR-26a-5p, hsa-miR-26b-5p, hsa-miR-297,
hsa-miR-298, hsa-miR-299-5p, hsa-miR-29a-3p, hsa-miR-29a-5p, hsa-miR-29b-3p, hsa-miR-29c-3p, hsa-miR-301a-3p, hsa-miR-301a-5p, hsa-miR-301b-3p, hsa-miR-302a-3p, hsa-miR-302b-5p, hsa-miR-302d-5p, hsa-miR-302f, hsa-miR-3065-5p, hsa-miR-30a-5p, hsa-miR-30b-5p, hsa-miR-30c-1-3p, hsa-miR-30c-2-3p, hsa-miR-30c-5p, hsa-miR-30d-5p, hsa-miR-30e-5p, hsa-miR-3120-3p, hsa-miR-3132, hsa-miR-3140-3p, hsa-miR-3140-5p,
hsa-miR-3144-3p, hsa-miR-3146, hsa-miR-3192-5p, hsa-miR-32-5p, hsa-miR-3201, hsa-miR-320a-3p, hsa-miR-320b, hsa-miR-320c, hsa-miR-320d, hsa-miR-320e, hsa-miR-328-3p, hsa-miR-335-5p, hsa-miR-342-3p, hsa-miR-34a-3p, hsa-miR-3529-3p, hsa-miR-3606-5p, hsa-miR-3609, hsa-miR-3616-5p, hsa-miR-3620-3p, hsa-miR-3646, hsa-miR-3652, hsa-miR-3658, hsa-miR-3662, hsa-miR-3666, hsa-miR-3667-3p,
hsa-miR-3668, hsa-miR-3671, hsa-miR-3672, hsa-miR-3688-3p, hsa-miR-3689d, hsa-miR-3690, hsa-miR-370-5p, hsa-miR-374c-5p, hsa-miR-376a-5p, hsa-miR-377-3p, hsa-miR-377-5p, hsa-miR-378a-3p, hsa-miR-382-5p, hsa-miR-3908, hsa-miR-3915, hsa-miR-3924, hsa-miR-3925-3p, hsa-miR-3927-3p, hsa-miR-3928-3p, hsa-miR-3929, hsa-miR-3935, hsa-miR-423-3p, hsa-miR-424-3p, hsa-miR-424-5p, hsa-miR-425-5p,
hsa-miR-4254, hsa-miR-4272, hsa-miR-429, hsa-miR-4292, hsa-miR-4295, hsa-miR-4311, hsa-miR-4313, hsa-miR-4325, hsa-miR-4328, hsa-miR-4429, hsa-miR-4430, hsa-miR-4452, hsa-miR-4458, hsa-miR-4478, hsa-miR-4484, hsa-miR-4495, hsa-miR-4500, hsa-miR-4501, hsa-miR-4505, hsa-miR-4517, hsa-miR-4539, hsa-miR-454-3p, hsa-miR-4540, hsa-miR-455-3p, hsa-miR-4637,
hsa-miR-4642, hsa-miR-4644, hsa-miR-4653-3p, hsa-miR-4680-3p, hsa-miR-4689, hsa-miR-4698, hsa-miR-4708-5p, hsa-miR-4709-3p, hsa-miR-4712-3p, hsa-miR-4720-3p, hsa-miR-4722-5p, hsa-miR-4724-5p, hsa-miR-4762-5p, hsa-miR-4768-3p, hsa-miR-4786-5p, hsa-miR-4791, hsa-miR-4795-5p, hsa-miR-4796-3p, hsa-miR-4803, hsa-miR-4804-3p, hsa-miR-484, hsa-miR-485-5p, hsa-miR-486-5p, hsa-miR-490-5p, hsa-miR-492,
hsa-miR-493-5p, hsa-miR-494-3p, hsa-miR-494-5p, hsa-miR-495-3p, hsa-miR-497-5p, hsa-miR-5008-3p, hsa-miR-500a-5p, hsa-miR-5011-5p, hsa-miR-5093, hsa-miR-511-3p, hsa-miR-514b-5p, hsa-miR-515-5p, hsa-miR-518c-3p, hsa-miR-5197-5p, hsa-miR-519a-3p, hsa-miR-519b-3p, hsa-miR-519c-3p, hsa-miR-519d-3p, hsa-miR-519e-5p, hsa-miR-520c-3p, hsa-miR-520d-5p, hsa-miR-522-3p, hsa-miR-524-5p, hsa-miR-526b-3p, hsa-miR-532-3p,
hsa-miR-539-5p, hsa-miR-543, hsa-miR-545-5p, hsa-miR-548a-3p, hsa-miR-548ac, hsa-miR-548ad-3p, hsa-miR-548ah-5p, hsa-miR-548ar-3p, hsa-miR-548as-3p, hsa-miR-548av-3p, hsa-miR-548az-3p, hsa-miR-548bb-3p, hsa-miR-548d-3p, hsa-miR-548e-3p, hsa-miR-548f-3p, hsa-miR-548h-3p, hsa-miR-548z, hsa-miR-551b-5p, hsa-miR-554, hsa-miR-5579-5p, hsa-miR-5580-3p, hsa-miR-5582-3p, hsa-miR-5583-3p, hsa-miR-5584-5p, hsa-miR-567,
hsa-miR-568, hsa-miR-5688, hsa-miR-5696, hsa-miR-573, hsa-miR-5787, hsa-miR-579-3p, hsa-miR-580-3p, hsa-miR-583, hsa-miR-584-5p, hsa-miR-590-3p, hsa-miR-603, hsa-miR-607, hsa-miR-6073, hsa-miR-6074, hsa-miR-6083, hsa-miR-6086, hsa-miR-6089, hsa-miR-6134, hsa-miR-618, hsa-miR-621, hsa-miR-638, hsa-miR-6499-3p, hsa-miR-6502-3p, hsa-miR-6502-5p, hsa-miR-6504-3p,
hsa-miR-6512-5p, hsa-miR-6516-5p, hsa-miR-652-5p, hsa-miR-655-3p, hsa-miR-656-3p, hsa-miR-664b-3p, hsa-miR-665, hsa-miR-670-3p, hsa-miR-6721-5p, hsa-miR-6731-5p, hsa-miR-6734-3p, hsa-miR-6737-3p, hsa-miR-6775-3p, hsa-miR-6780a-3p, hsa-miR-6783-3p, hsa-miR-6788-5p, hsa-miR-6791-5p, hsa-miR-6807-5p, hsa-miR-6817-3p, hsa-miR-6826-5p, hsa-miR-6831-5p, hsa-miR-6838-3p, hsa-miR-6838-5p, hsa-miR-6840-3p, hsa-miR-6842-3p,
hsa-miR-6851-5p, hsa-miR-6858-5p, hsa-miR-6864-3p, hsa-miR-6867-5p, hsa-miR-6868-3p, hsa-miR-6873-3p, hsa-miR-6873-5p, hsa-miR-6878-5p, hsa-miR-6880-5p, hsa-miR-6881-3p, hsa-miR-6889-3p, hsa-miR-7-1-3p, hsa-miR-7-2-3p, hsa-miR-7110-3p, hsa-miR-7111-3p, hsa-miR-7112-5p, hsa-miR-7157-3p, hsa-miR-718, hsa-miR-744-3p, hsa-miR-758-5p, hsa-miR-766-3p, hsa-miR-7847-3p, hsa-miR-7852-3p, hsa-miR-7853-5p, hsa-miR-7856-5p,
hsa-miR-8064, hsa-miR-8085, hsa-miR-8485, hsa-miR-889-5p, hsa-miR-9-5p, hsa-miR-92a-1-5p, hsa-miR-92a-3p, hsa-miR-92b-3p, hsa-miR-93-5p, hsa-miR-944, hsa-miR-98-5p
